GO term: tripeptide transport
Species: Aspergillus nidulans FGSC A4
Database: Gene Ontology annotations
Description: The directed movement of a tripeptide, a compound containing three amino acids linked together by peptide bonds, into, out of or within a cell, or between cells, by means of some agent such as a transporter or pore.
Identifier: GO:0042939
Parent terms: is a oligopeptide transport
Child terms with annotated genes: glutathione transport (1); tripeptide transmembrane transport (1)
Aspect: biological process
Evidence codes: IEA electronic annotation

Genes annotated directly (1):
- ANIA_03408 (peptide MFS transporter): involved in, IEA

Further genes annotated to more specific terms (1):
hmt1
